# abnormal hair cycle catagen phase

Organism: Mus musculus
Source: Mouse Genome Informatics, Mammalian Phenotype annotations of single-gene genotypes

anomaly in the phase of the hair growth cycle during which cell proliferation ceases, the hair follicle shortens, and an anchored hair is produced

Genes whose perturbation gives this phenotype (9):
- Ctsl (cathepsin L): Ctsl<nkt>/Ctsl<nkt> PMID:12163394
- Dsg4 (desmoglein 4): Dsg4<lah>/Dsg4<lah> PMID:8752833
- Esr2 (estrogen receptor 2 (beta)): Esr2<tm1Unc>/Esr2<tm1Unc> PMID:15591132
- Gk5 (glycerol kinase 5): Gk5<m1Btlr>/Gk5<m1Btlr> PMID:28607088
- Gsdma3 (gasdermin A3): Gsdma3<Ae>/Gsdma3<+> PMID:22155111
- Maged1 (MAGE family member D1): Maged1<tm1.1Urfm>/Maged1<tm1.1Urfm> PMID:18772898
- olt (oligotriche): olt/olt PMID:19002527
- Pfkl (phosphofructokinase, liver, B-type): Pfkl<tm1a(EUCOMM)Wtsi>/Pfkl<+> PMID:25340873
- Trpv1 (transient receptor potential cation channel, subfamily V, member 1): Trpv1<tm1Jul>/Trpv1<tm1Jul> PMID:16645591

Identifier: MP:0008859
Parent terms: is a abnormal hair cycle
